Compounds and their targets, Probes & Drugs
Organism: Homo sapiens
Each line gives the genes, then the name.

EGFR (covalent; biochemical pActivity 7.99) -> PD137169
EGFR (covalent; biochemical pActivity 8.0) -> PD136887
EGFR (covalent; biochemical pActivity 8.0) -> PD137480
EGFR (covalent; biochemical pActivity 8.0); BTK (cellular pActivity 7.76) -> PD168191
EGFR (covalent; biochemical pActivity 8.02) -> PD136845
EGFR (covalent; biochemical pActivity 8.04) -> PD137175
EGFR (covalent; biochemical pActivity 8.05) -> PD136862
EGFR (covalent; biochemical pActivity 8.05) -> PD136877
EGFR (covalent; biochemical pActivity 8.05); ERBB2 (covalent; biochemical pActivity 7.48) -> PD134733
EGFR (covalent; biochemical pActivity 8.06) -> PD136673
EGFR (covalent; biochemical pActivity 8.06; cellular pActivity 7.29) -> PD135715
EGFR (covalent; biochemical pActivity 8.07) -> PD224736
EGFR (covalent; biochemical pActivity 8.08; cellular pActivity 7.36) -> PD135708
EGFR (covalent; biochemical pActivity 8.09) -> PD136869
EGFR (covalent; biochemical pActivity 8.09) -> PD136879
EGFR (covalent; biochemical pActivity 8.09) -> PD137174
EGFR (covalent; biochemical pActivity 8.0; cellular pActivity 6.59) -> PD138552
EGFR (covalent; biochemical pActivity 8.0; cellular pActivity 8.0) -> PD135745
EGFR (covalent; biochemical pActivity 8.0; cellular pActivity 8.0) -> PD138480
EGFR (covalent; biochemical pActivity 8.1) -> PD136104
EGFR (covalent; biochemical pActivity 8.1) -> PD136832
EGFR (covalent; biochemical pActivity 8.1); ERBB2 (cellular pActivity 8.1) -> PD168218
EGFR (covalent; biochemical pActivity 8.11; cellular pActivity 7.46) -> PD135429
EGFR (covalent; biochemical pActivity 8.12) -> PD137177
EGFR (covalent; biochemical pActivity 8.12; cellular pActivity 6.97) -> PD135309
EGFR (covalent; biochemical pActivity 8.13; cellular pActivity 6.72) -> PD137285
EGFR (covalent; biochemical pActivity 8.14) -> PD136697
EGFR (covalent; biochemical pActivity 8.15) -> PD136841
EGFR (covalent; biochemical pActivity 8.15); ERBB2 (biochemical pActivity 7.89); ERBB4 (biochemical pActivity 7.18) -> PD140015
EGFR (covalent; biochemical pActivity 8.15; cellular pActivity 7.86) -> PD137280
EGFR (covalent; biochemical pActivity 8.15; cellular pActivity 8.15) -> PD138472
EGFR (covalent; biochemical pActivity 8.16) -> WZ8040
EGFR (covalent; biochemical pActivity 8.16) -> PD136844
EGFR (covalent; biochemical pActivity 8.16); BLK (biochemical pActivity 7.39); FLT3 (biochemical pActivity 6.02) -> PD136664
EGFR (covalent; biochemical pActivity 8.18; cellular pActivity 8.41); ERBB2 (biochemical pActivity 7.96; cellular pActivity 7.96) -> PD168203
EGFR (covalent; biochemical pActivity 8.19) -> PD136829
EGFR (covalent; biochemical pActivity 8.19) -> PD136846
EGFR (covalent; biochemical pActivity 8.1; cellular pActivity 6.68) -> PD138562
EGFR (covalent; biochemical pActivity 8.1; cellular pActivity 7.24); ERBB2 (cellular pActivity 7.89) -> PD135717
EGFR (covalent; biochemical pActivity 8.1; cellular pActivity 7.35) -> PD138560
